Organism: Homo sapiens
Source: Gene Ontology annotations
Aspect: biological process
Evidence codes: IEA electronic annotation; IGI genetic interaction; ISS sequence or structural similarity

Genes annotated directly (5):
- DTNBP1 (dystrobrevin binding protein 1): involved in, IEA
- EFNA1 (ephrin A1): involved in, ISS; IEA
- GRM5 (glutamate metabotropic receptor 5): involved in, IEA
- NGEF (neuronal guanine nucleotide exchange factor): involved in, ISS; IEA
- NLGN1 (neuroligin 1): involved in, IGI with UniProtKB:Q99K10 (occurs in hippocampal pyramidal neuron) PMID:23143522

GO term: negative regulation of dendritic spine morphogenesis
Any process that decreases the rate, frequency, or extent of dendritic spine morphogenesis, the process in which the anatomical structures of a dendritic spine are generated and organized. A dendritic spine is a protrusion from a dendrite and a specialized subcellular compartment involved in synaptic transmission.
Identifier: GO:0061002
Parent terms: is a negative regulation of neuron projection development; is a negative regulation of dendritic spine development; is a regulation of dendritic spine morphogenesis
Regulates: negatively regulates dendritic spine morphogenesis
